normal cellular magnesium level
Schizosaccharomyces pombe, PomBase single-locus phenotype annotations

A cell phenotype observed in the vegetative growth phase of the life cycle in which the amount of magnesium ion measured in a cell is normal (i.e. indistinguishable from wild type).

Identifier: FYPO:0001539
Synonyms: normal cellular magnesium ion level; normal cellular magnesium level during vegetative growth
Parent terms: is a normal level of substance in cell during vegetative growth

Genes whose perturbation gives this phenotype (4):
- zhf1 (ER zinc importer, CDF family, Zhf1): zhf1delta (deletion, Substance quantification) PMID:18637840
- zip2 (zinc transporter): zip2delta (deletion, Substance quantification) PMID:18637840
- zip3 (ZIP zinc transporter 1): zip3delta (deletion, Substance quantification) PMID:18637840
- zrt1 (high-affinity Zn(2+) transporter Zrt1): zrt1delta (deletion, Substance quantification) PMID:18637840
